CALU1
Homo sapiens, Harmonizome dataset Achilles Cell Line Gene Essentiality Profiles

Set type: cell line
Association: gene-cell line associations by sensitivity of cell line to gene knockdown
Measurement: relative cell proliferation

Increased fitness (311):
IRGC, KCNE1, TFCP2L1, PLA2G2E, KRT73, PROC, USP5, CELA2B, SERPINB8, SLC6A20, FBXL19, AMDHD1, DUX3, NEUROG2, HOXA10, MBIP, NDUFB2, PITX3, CPLANE2, PURA, ABCB11, CUL1, GMDS, HBD, ZNF684,
PSMB1, C8G, PBX1, LDHB, MAFK, FLG2, SLX9, RERG, SLC6A4, EIF3F, DNASE1L2, RAB14, ATP1A3, POLB, EPHA8, AKR7L, TRIM45, NECAB2, POLR1C, ADRA2A, SCRT1, FZD9, KCNN2, RAPSN, ZCCHC9,
HNRNPA0, HNRNPA2B1, CX3CL1, MXD3, JDP2, KCNJ5-AS1, ZNF500, POLG2, AKR7A3, MOS, BRD8, HSD17B12, NME3, RPS27A, POLD1, RPSA, FNTA, IGBP1P1, UHMK1, NR2F6, UNKL, NAT8B, CTAGE1, AKR7A2, HDAC1,
KIF17, ATP5PD, CHRD, HBE1, FAU, SERPINA6, ABCC11, GTF2A1, CANX, LHX8, RPS14, GRM8, RARB, PTPRF, TFDP2, PHB2, HARS1, UNC5C, ADORA1, PLS3, ACVR1, MAP2K6, AKR7A2P1, LRRFIP1, POLD4,
MAP3K8, ZC3H18, TRIM17, TMOD4, MAP2K3, TNIP1, ACCS, STK17A, CCR7, TDRD9, IKBKG, GRIK3, RPS15, REG3A, MTA1, ATP8A2, ANPEP, FOXE3, VPS13D, ZNF747, OLIG3, PCDHB11, D2HGDH, ADAT3, STK17B,
MLEC, NCLN, ZP3, GALNS, MED12, PER2, SNRPD1, PTGER1, LEFTY1, CFD, GPR31, GADD45G, PSME1, LCN15, DNAH5, LEFTY2, IGFBP4, PLOD1, MXD4, ISY1-RAB43, ITGA4, GALNTL5, KRT4, EFNA3, GPR174,
CNNM4, FGF17, SLC7A5, NAAA, DHX38, IGFBP1, ZNF579, ELAC2, OR7G2, PCDH17, AXIN2, GALR2, CD209, MRM2, CTSD, NDOR1, CENPF, LSM7, CARD9, WDR18, DAP, EIF3H, ZNF490, TRIP12, TOMM40,
COTL1, NUDT1, PKHD1, RNF40, FBXW7, EXO1, INKA2, HHAT, TAS2R9, ZNF334, TNFSF12-TNFSF13, CCT5, SLC10A2, PITRM1, RFX1, POU2F3, RPS8, LTB4R, RNF212, GUK1, ATN1, GSK3A, NCOA2, LHX5, MTRR,
EHBP1, ZSCAN20, ZNF497, H4C9, URM1, CLDN14, TWIST2, TUBB4A, WBP11, CYP2W1, LBX1, INSM2, SOX6, ARL2-SNX15, SYT3, VPS13B, NOXA1, TRIR, ADAM9, SLC5A9, MAP3K1, GATA4, CIAO1, MAFF, PRODH,
SDHC, ZNF721, CTSG, MYLIP, RAB33A, TM7SF2, TPCN2, ALG12, NDUFS7, IRF2BP1, ITGB4, PTGER3, CTSE, CD3G, RSPRY1, SRSF8, CTDSP1, SNRPF, PPP1R14C, CLNK, NR5A1, EXOC2, WNK1, TYROBP, RNF149,
SRRM1, LEO1, MYF6, RRN3, COL5A2, FOXD4L4, ZNF835, PLCD3, GTPBP3, ACTN4, HAAO, RNASE6, PRPF6, DPF2, TARDBP, HPGDS, COL14A1, FOXD4L5, TRPM3, ISY1, ADGRG5, PBX2, CCNA2, GRK7, FRAT1,
SYT13, RAB43, SEMA5A, CAND1, DEPP1, MIB2, H1-7, KLF13, OLFML2B, RABGGTA, SLC39A5, PISD, KLK8, ITGA3, RPP25, CDK13, KLF6, SRSF7, POMC, ATP1A1, UCK1, SLC26A6, CENPA, RAP1GDS1, PTPRN2,
RASGRP2, MKX, LOC647208, RNASEH2A, MAN2B1, SLC30A9, SLC36A1, TNFRSF17, CHAF1A, LSM3, GRK2

Decreased fitness (281):
HMOX2, TRHR, SMPDL3A, ULK2, SLC35F2, ZNF620, DPM1, HK2, ZNF25, TM9SF3, APOBEC3F, CACNA2D1, TREML2, SLC25A12, OR7E5P, ZNF711, DBN1, GTF3A, ALG1, MID1, OR2T5, HOXD13, MEST, RAB31, SUGT1,
ZNF81, RNF146, ACKR5, SAR1B, PDCL3, TUBB8, CPQ, HDAC10, GABRA3, UBE2D2, QKI, ZNF254, RPL22, TXNDC8, CD7, LCK, SSX8P, FCER1A, ZNF585A, SSX1, OR8S1, ERVW-1, SLC25A23, RPS6KC1, ELAC1,
SLC18B1, INHBB, ARSL, TPSD1, UBL7, CYP51A1, SSX7, SORBS1, ZFHX3, TRIP4, ZNF154, TRPV3, UGP2, SLC39A12, NEUROD4, SSX3, SCNN1G, WT1, GUCY1A2, GIT2, CXCR3, LYPLAL1, RNASE4, TMPRSS11B, PIK3CG,
RCSD1, WIF1, RAB5B, NFYB, KLRC3, SSX2B, NFE2L2, SSX2, SCN5A, ABO, TNFAIP8L2-SCNM1, KITLG, TFB1M, ADGRF1, IL7, STRN3, CCNB1IP1, USP18, THNSL1, TRIP11, ACYP1, NCS1, EPS8, TCL1A, ZNF138,
KLK11, SPPL2A, MAPK13, EML2, TMEFF2, NLRP3, FBXW4P1, SLAMF1, PRKCSH, ATP5F1D, EGFL6, YEATS4, PRKD1, PON2, DLX1, ACAA1, RBPJ, KCNH3, SERPINA4, RP1, GMPS, ANXA8L1, TMED6, DDIT4, USP49,
STRN, CACNA2D3, SOS1, LMO4, RNF138, SLC35D4, KIT, PPFIA3, PLCH1, MFN1, BCL7C, NCR1, SECISBP2L, PTBP3, POLR3G, HIPK1, TUFT1, PPA1, SDK1, ZNF79, RAF1, SPOCK3, PZP, ADAR, ATF6,
PDCD4, FREM1, AHCYL2, ZNF793, ZNF514, CD79A, CETN3, COL8A1, EGR2, BRF2, SLC6A18, STK3, CDH6, SLCO1B1, NDUFB4, P3H2, NINJ2, CALM2, DYRK1B, TRA2A, KRAS, THPO, SYNRG, ZNF257, GUCA1A,
ITPKA, PPT2, IL25, KCNH7, ABCC3, TRAFD1, SPINK4, UGT2B4, RBKS, PRG2, NDUFA2, BRSK1, CNGB1, GABRB2, PRDM11, SSX6P, ST6GALNAC4, CCL7, ALG1L2, AP3S1, SP2, PSMF1, CRP, SLC9A8, SLC6A8,
CXCL2, UIMC1, ADAMTS10, LEPROT, ZNF676, SOS2, IQGAP2, PPP1R2, RHOT2, KCNJ8, AHCTF1, SERPINA2, SLC26A2, SAP30L, SLC2A4, ELAVL1, TAS1R2, ZNF493, KHDRBS2, ZNF613, SOX30, CKM, NCBP3, SPTLC2, POLL,
BMPR2, IL10RB, HCAR2, ALAS1, MITF, XBP1, GATAD1, LILRB1, AP3B1, EBP, MYBL1, EPAS1, CD300C, RGR, KCNV1, POLR2J4, POLR2J, ADAMTS6, ADPRH, RCN2, RBBP7, ACAD9, PM20D1, MSANTD2, CD47,
LOC729739, ZNF610, DRC8, LAMP1, AOX1, MSL2, SLC30A8, HSD11B2, CDO1, BMPR1A, ECEL1, ZNF728, ZNF692, MUCL3, PHKG1, LPAR2, RARA, RIC8B, GPR141, SEC23A, GPA33, SRP9, COG2, NUP58, UHRF2,
RAB34, ZFP28, HLX, ALDH9A1, BBS1, SLC71A2
